# childhood-onset neurodegeneration with brain atrophy

Organism: Rattus norvegicus
Source: Alliance of Genome Resources disease annotations
Evidence codes: IEA electronic annotation

A neurodegenerative disease characterized by loss of motor and cognitive skills between ages 2 and 7 years with progressive cerebral and cerebellar atrophy, resulting in the inability to walk, absence of language, and profound intellectual disability, that has material basis in heterozygous mutation in the UBTF gene on chromosome 17q21.31.

Associated genes (1):
- Ubtf (upstream binding transcription factor): implicated via orthology, IEA based on UBTF (Hsa)

Identifier: DOID:0070474
Synonyms: childhood-onset motor and cognitive regression syndrome with extrapyramidal movement disorder; CONDBA; INFANTILE OR CHILDHOOD ONSET NEURODEGENERATIVE DISEASE, GLOBAL DEVELOPMENTAL DELAY, AND INTELLECTUAL DISABILITY; UBTF E210K NEUROREGRESSION SYNDROME; UBTF-RELATED CONDITION; UBTF-RELATED DISORDER
Parent terms: is a autosomal dominant disease; is a neurodegenerative disease; is a Atrophy
